# SF3B1

Organism: Homo sapiens
Source: Enrichr library BioPlex 2017
Set type: proteins that physically interact with the named protein or belong to its complex
Resource: http://bioplex.hms.harvard.edu/

Genes (18):
- CCDC97 (coiled-coil domain containing 97)
- E4F1 (E4F transcription factor 1)
- H1-4 (H1.4 linker histone, cluster member)
- PPAN (peter pan homolog)
- PRR11 (proline rich 11)
- RBM17 (RNA binding motif protein 17)
- RBM7 (RNA binding motif protein 7)
- RPS2 (ribosomal protein S2)
- RPS8 (ribosomal protein S8)
- RRS1 (regulator of ribosome synthesis 1)
- SNRPA1 (small nuclear ribonucleoprotein polypeptide A')
- SNRPE (small nuclear ribonucleoprotein polypeptide E)
- SNRPF (small nuclear ribonucleoprotein polypeptide F)
- SNRPG (small nuclear ribonucleoprotein polypeptide G)
- SNRPN (small nuclear ribonucleoprotein polypeptide N)
- U2AF2 (U2 small nuclear RNA auxiliary factor 2)
- ZCRB1 (zinc finger CCHC-type and RNA binding motif containing 1)
- ZRSR2 (zinc finger CCCH-type, RNA binding motif and serine/arginine rich 2)
